# adult fruitless aDT-b (male) neuron

Organism: Drosophila melanogaster
Source: FlyBase phenotype annotations (phenotypic class, or the anatomical structure affected)

Adult male fruitless neuron that develops from neuroblast CREa1 (Ito et al., 2013), has its soma dorsal to the antennal lobe and bilateral dendritic arbors in the subesophageal zone (Yu et al., 2010). It projects dorsally to terminate in the lateral protocerebral complex (Yu et al., 2010).

Genes whose perturbation gives this phenotype (1):
- fru (fruitless): fru<F> PMID:24440391

Identifier: FBbt:00110579
Synonyms: adult male fruitless aDT2 neuron; male aDT-b neuron
Parent terms: is a adult CREa1 (male) lineage neuron; is a adult fruitless aDT-b neuron
